GO term: lens epithelial cell proliferation
Species: Danio rerio
Database: Gene Ontology annotations
Description: The multiplication or reproduction of lens epithelial cells, resulting in the expansion of a cell population. Lens epithelial cells make up the lens epithelium, which is located in the anterior portion of the lens between the lens capsule and the lens fibers and is a simple cuboidal epithelium. The epithelial cells of the lens regulate most of the homeostatic functions of the lens such as osmolarity and liquid volume. The lens epithelial cells also serve as the progenitors for new lens fibers. The lens epithelium constantly lays down fibers in the embryo, fetus, infant, and adult, and continues to lay down fibers for lifelong growth.
Identifier: GO:0097166
Parent terms: is a epithelial cell proliferation; part of lens development in camera-type eye
Aspect: biological process
Evidence codes: IMP mutant phenotype

Genes annotated directly (1):
- ezrb (ezrin b): acts upstream of or within, IMP PMID:38563525
